microRNA set: monoatomic anion channel activity (GO:0005253)
Species: Homo sapiens
Database: miEAA, GO Annotations indirect mature

microRNAs (19):
hsa-miR-4719, hsa-miR-330-3p, hsa-miR-4804-5p, hsa-miR-149-5p, hsa-miR-335-5p, hsa-miR-184, hsa-miR-1305, hsa-miR-1250-3p, hsa-miR-4694-3p, hsa-miR-208a-5p, hsa-miR-33a-5p, hsa-miR-6715a-3p, hsa-miR-208b-5p, hsa-miR-193b-3p, hsa-miR-1-3p, hsa-miR-607, hsa-miR-191-5p, hsa-let-7e-5p, hsa-let-7b-5p
